Phenotype: resistance to chemicals: decreased (desferrioxamine B)
Species: Saccharomyces cerevisiae S288C
Database: Saccharomyces Genome Database phenotype annotations
Parent terms: is a resistance to chemicals: decreased

Genes whose perturbation gives this phenotype (2):
- AFT1 (DNA-binding transcription factor AFT1): null, homozygous diploid, systematic mutation set PMID:24360837
- SIT1 (siderophore transporter): null, homozygous diploid, systematic mutation set PMID:24360837
